Organism: Nakaseomyces glabratus CBS 138
Source: Gene Ontology annotations
Aspect: molecular function
Evidence codes: IEA electronic annotation

Genes annotated directly: enables, IEA (5):
- CAGL0E05126g
- CAGL0G09823g
- CAGL0J01067g
- CAGL0L07106g
- RAM2 (bifunctional protein farnesyltransferase/protein geranylgeranyltransferase)

GO term: protein prenyltransferase activity
Catalysis of the covalent addition of an isoprenoid group such as a farnesyl or geranylgeranyl group via thioether linkages to a cysteine residue in a protein.
Identifier: GO:0008318
Parent terms: is a prenyltransferase activity; is a catalytic activity, acting on a protein
Child terms with annotated genes: protein geranylgeranyltransferase activity (1)
